GO term: DNA end binding
Species: Danio rerio
Database: Gene Ontology annotations
Description: Binding to DNA ends exposed by the creation of double-strand breaks (DSBs).
Identifier: GO:0045027
Parent terms: is a DNA binding
Aspect: molecular function
Evidence codes: IBA biological aspect of ancestor; ISS sequence or structural similarity

Genes annotated directly (1):
- nhej1 (nonhomologous end-joining factor 1): enables, ISS; IBA
